Gene set: cellular transition metal ion homeostasis
Species: Homo sapiens
Database: Harmonizome dataset GO Biological Process Annotations 2015
Description: Any process involved in the maintenance of an internal steady state of transition metal ions at the level of a cell. A transition metal is an element whose atom has an incomplete d-subshell of extranuclear electrons, or which gives rise to a cation or cations with an incomplete d-subshell. Transition metals often have more than one valency state. Biologically relevant transition metals include vanadium, manganese, iron, copper, cobalt, nickel, molybdenum and silver. (Gene Ontology, GO_0046916)
Link: http://amigo.geneontology.org/amigo/term/GO:0046916
Set type: biological process

Genes (89):
ABCB6, ABCB7, ABCG2, ACO1, ALAS2, APLP2, APP, ARF1, ATOX1, ATP6AP1, ATP6V0A1, ATP6V0A2, ATP6V0A4, ATP6V0B, ATP6V0C, ATP6V0D1, ATP6V0D2, ATP6V0E1, ATP6V0E2, ATP6V1A, ATP6V1B1, ATP6V1B2, ATP6V1C1, ATP6V1C2, ATP6V1D,
ATP6V1E1, ATP6V1E2, ATP6V1F, ATP6V1G1, ATP6V1G2, ATP6V1G3, ATP6V1H, ATP7A, ATP7B, BMP6, CCDC22, CP, CYBRD1, ERFE, FLVCR1, FTH1, FTHL17, FTL, FTMT, FXN, GDF2, HAMP, HEPH, HFE, HIF1A,
HMOX1, HMOX2, HPX, IREB2, LCK, LCN2, LTF, MCOLN1, MELTF, MT1X, MT2A, MT3, MYC, NDFIP1, NUBP1, PRNP, SCARA5, SCO1, SCO2, SLC11A1, SLC11A2, SLC22A17, SLC30A1, SLC30A5, SLC30A8,
SLC31A1, SLC31A2, SLC39A13, SLC39A14, SLC39A4, SLC39A6, SLC40A1, SLC46A1, SOD1, STEAP3, TCIRG1, TF, TFR2, TFRC
